# L-valine transmembrane transport

Organism: Homo sapiens
Source: Gene Ontology annotations
Aspect: biological process
Evidence codes: IDA direct assay; IEA electronic annotation; ISS sequence or structural similarity

The directed movement of L-valine across a membrane.

Genes annotated directly (1):
- SLC43A1 (solute carrier family 43 member 1): involved in, IDA PMID:12930836; ISS; IEA

Identifier: GO:1903785
Parent terms: is a valine transport; is a L-alpha-amino acid transmembrane transport
